Organism: Homo sapiens
Source: CellMarker 2.0
Tissue: Embryonic stem cell
Condition: normal

Marker genes (7):
- CD9 (CD9 molecule): experiment (PMID 19650036)
- CDH3 (cadherin 3): experiment (PMID 19650036)
- SSEA-3: experiment (PMID 20730054)
- TRA-1-81: experiment (PMID 20730054)
- EPCAM (epithelial cell adhesion molecule): experiment (PMID 19650036)
- FUT4 (fucosyltransferase 4): reported as SSEA-1; experiment (PMID 20730054)
- GCTM-2: experiment (PMID 19650036)

Cell type: Embryonic stem cell, Embryonic stem cell
Cell Ontology: CL:0002322
Papers: Identification of human embryonic stem cell surface markers by combined membrane-polysome translation state array analysis and immunotranscriptional profiling. Stem cells (Dayton, Ohio) 2009 (PMID 19650036) | The ROCK inhibitor Y-27632 improves recovery of human embryonic stem cells after fluorescence-activated cell sorting with multiple cell surface markers. PloS one 2010 (PMID 20730054)
